Relations of Homo sapiens GRIN2D in curated interaction databases, through Pathway Commons

GRIN2D interacts with ABL1 (HPRD) [PMID 10777567]; CDH2 (HPRD) [PMID 10862698]; CIT (HPRD) [PMID 10862698]; CLTC (HPRD) [PMID 10862698]; CRK (IntAct) [PMID 17474147]; CTNNB1 (HPRD) [PMID 10862698]; DLG1 (IntAct) [PMID 29144123, 30126976]; DLG2 (HPRD) [PMID 10862698]; DLG4 (IntAct/HPRD) [PMID 7569905, 11937501]; DLGAP4 (HPRD) [PMID 10862698]; DNM1 (HPRD) [PMID 10862698]; DUSP4 (HPRD) [PMID 10862698]; FUS (HPRD) [PMID 10862698]; GRIN1 (BioGRID/HPRD) [PMID 12191494, 18233995]; HNF4A (BIND) [PMID 14988562]; HNRNPH1 (BioGRID) [PMID 26760575]; HNRNPU (HPRD) [PMID 10862698]; HRAS (HPRD) [PMID 10862698]; HSPA1A (HPRD) [PMID 10862698]; HSPA1B (HPRD) [PMID 10862698]; IL16 (HPRD) [PMID 10479680]; INA (HPRD) [PMID 10862698]; MAP2 (HPRD) [PMID 10862698]; MAP2K2 (HPRD) [PMID 10862698]; NANOS1 (HPRD) [PMID 10862698].
GRIN2D interacts with NEDD4 (BioGRID) [PMID 23639431]; NF1 (HPRD) [PMID 10862698]; PATJ (HPRD) [PMID 9647694]; PPP2R1A (HPRD) [PMID 10862698]; PPP2R2A (HPRD) [PMID 10862698]; PRKCB (HPRD) [PMID 10862698]; PRKCE (HPRD) [PMID 10862698]; PRKCG (HPRD) [PMID 10862698]; RAP2A (HPRD) [PMID 10862698]; RPS6KA3 (HPRD) [PMID 10862698]; SPTAN1 (HPRD) [PMID 10862698]; SYNGAP1 (HPRD) [PMID 10862698]; TJP1 (HPRD) [PMID 10862698]; TOP3B (BioGRID) [PMID 35748872]; TRAF3 (HPRD) [PMID 10862698]; VCP (BioGRID) [PMID 23443559].
GRIN2D is in a complex with GRIN1 (IntAct) [PMID 14681455, 18184566, 19793963, 22246434, 24386575, 24462099 and 2 more].